# Breast MCF-10A BTO:0001939 MCF10a R2-1

Organism: Homo sapiens
Source: Enrichr library ProteomicsDB 2020
Set type: proteins with high abundance in a cell line or tissue by mass spectrometry
Resource: https://www.proteomicsdb.org/

Genes (285):
A2M ABCA13 ABHD5 ACOT7 ACTB ACTR2 ADAT1 ADCK1 ADI1 ADISSP AGAP2 AHCY AHDC1 ALG12 ALKBH3 ALKBH8 ANPEP APOA1 ARF1 ARHGAP39 ARK2N ATIC ATP5PO BAP1 BARD1
BAZ2B BCOR BNIP2 BTF3L4 CALB2 CAPNS1 CASZ1 CBFA2T2 CDC25C CDH3 CDK17 CEP164 CERS2 CNIH4 COL17A1 COPE COPS6 COX19 CP CRK CRTC2 CSNK2B CSPP1 CSTA DBI
DHX35 DMD DNAH10 DTWD2 DUSP23 EEF1D EIF3F EIF6 ELOVL7 EMC7 EOGT EPC1 ESPN EVI5 FAAP100 FAM8A1 FAU FBP1 FBP2 FBXO11 FCER1G FITM2 FLNB FRMD6 G3BP1
GALNT3 GET3 GLRX2 GLRX3 GLTP GOSR2 GSTZ1 GTF2IRD1 GYG1 HIKESHI HSCB HSP90AA4P HSP90AB4P HSPB1 HSPB8 ID1 IL18 IMPDH1 IRF6 ITGB4 ITGB8 ITIH1 ITIH2 KANK1 KARS1
KDM4A KDM6A KLC3 KLHDC2 KRT6A LAMA3 LAMB3 LAMC2 LARP6 LATS1 LETMD1 LLPH LMTK2 LRRC8C LRRC8E LXN LYST MANSC1 MAPKAP1 MATN2 MED11 MED9 MGST2 MKNK1 MMP14
MMS19 MOB1A MOCS2 MRPL4 MRPL51 MRPS17 MRPS18C MT-ATP6 MYG1 NABP2 NAMPT NAV2 NDEL1 NIPA1 NMD3 NME2P1 NSMCE2 NUDT19 OR1M1 ORMDL3 OSBP2 PARD6B PCBP1 PCBP2 PDE12
PDPK1 PFDN2 PFN1 PFN2 PHF12 PHF21A PHKG2 PKN2 PLEK2 POLI PPP1CB PPP1R13L PPP2R1A PPTC7 PRDM15 PRMT1 PRMT3 PRMT6 PRSS3 PSMA3 PSMA5 PSMB1 PSMB2 PSMB3 PSMB6
PSMC6 PSMD4 PSMF1 PTGES3 PZP RAB3A RAC1 RALB RBM38 REST RGL2 RHOC RPL11 RPL14 RPL18A RPL21 RPL22 RPL23 RPL24 RPL27A RPL3 RPL36 RPL4 RPL7 RPL7A
RPL9P8 RPS12 RPS15 RPS15A RPS16 RPS18 RPS24 RPS3 RPS6KB1 RPS8 RPS9 RPSA RRN3 RTKN RTN3 RTTN RUNDC1 S100A2 SACK1G SDC1 SENP6 SEPTIN8 SERPINA7 SERPINB2 SERPINB5
SERPINC1 SERPIND1 SERPINF1 SERPINF2 SHQ1 SIK2 SLC20A1 SLC20A2 SLC30A6 SLC31A1 SLC35E1 SLC3A2 SLC5A6 SMURF2 SNRPD1 SNX14 SORBS3 SPA17 SPG21 SPRR1B SREBF2 SRM STARD13 STRAP SURF4
TAX1BP3 TBX3 TCHH TGFBI TMEM164 TMEM181 TMEM40 TNRC18 TNRC6C TNS4 TPBG TPCN1 TPD52L1 TPD52L2 TRERF1 TSPYL2 TTC12 TTC21B TTPAL TUBAL3 UAP1 UBE2C UBE2V1 UFM1 USP32
USP40 VARS1 VPS26A VPS8 WWC2 XDH YWHAB ZBTB2 ZFP36L2 ZNRF1
